GO term: spliceosomal snRNP complex
Species: Arabidopsis thaliana
Database: Gene Ontology annotations
Description: A small ribonucleoprotein complex involved in formation of the spliceosome.
Identifier: GO:0097525
Parent terms: is a small nuclear ribonucleoprotein complex
Child terms with annotated genes: U5 snRNP (23); U1 snRNP (28); U2 snRNP (41); U4 snRNP (12); U6 snRNP (8); U6atac snRNP (1); U11/U12 snRNP (1); spliceosomal tri-snRNP complex (39)
Aspect: cellular component
Evidence codes: IEA electronic annotation

Genes annotated directly (1):
- AT2G43370 (RNA-binding (RRM/RBD/RNP motifs) family protein): part of, IEA

Further genes annotated to more specific terms (92):
AT3G10845, AT3G07590, LSM8, AT2G32600, ELF9, AT3G49130, MEE5, SNRNP-G, AT1G20580, AT2G47640, U5.10, UNE6, AT4G07135, AT4G14342, EMB2816, AT1G70400, AT2G30000, AT1G07170, DOT2, emb1644, AT3G27600, AT4G16200, RUXF, U6-29, AT5G20160,
PRP39-2, AT3G47120, AT1G66510, AT5G09065, AT5G25230, AT1G54590, U1A, SUS2, PRP40A, AT3G11500, AT5G12280, AT4G21660, AT5G64270, AT1G28060, AT4G02840, SAP130b, AT5G51410, LSM3A, AT3G56790, AT4G38780, AT1G03140, SAD1, AT5G06520, U2.6, U2B'',
LSM6A, AT1G14640, AT5G19350, AT3G48835, AT5G13970, AT2G43770, EMB2770, SmD3, AT3G24730, PRP39, AT5G09390, AT5G44500, AT1G06960, LSM3B, AT3G48840, smB, LSM6B, U1-70K, LSM2, AT2G05720, LIS, AT2G18740, AT5G13310, U6acat, U2.4,
AT4G30330, ATO, U2.17, SAP130a, AT1G14650, AT3G55930, AT3G62840, AT1G18050, U2A', YLS8, AT3G23325, AT5G17440, AT2G04435, AT4G03120, emb1220, AT2G43960, PRP40B
